Gene list: kat6a
Species: Danio rerio
Database: FishEnrichr library GO Biological Process 2018
Set type: genes annotated to a Gene Ontology biological process

Genes (53):
alcama barx1 chd7 chsy1 col11a2 crispld2 ctsk cyp26b1 dcn ddrgk1 disc1 dlx1a dlx2a edn1 enpp2 ext2 faf1 foxd3 foxl1 gnptab gpc4 grem2b ids inka1a jag1b
l1camb mmp14a mmp14b notch2 nr5a2 nrp1a nsd2 polr1c polr1d rap1aa rerea runx2b runx3 scfd1 sec13 sec23a sec23b skia skib smarcal1 sox9a sox9b sparc tbx1 tfap2a
tfap2b wnt5b yap1
